Organism: Danio rerio
Source: Alliance of Genome Resources disease annotations
Evidence codes: IEA electronic annotation

Associated genes (13):
- crygm2a (crystallin, gamma M2a): implicated via orthology, IEA based on CRYGD (Hsa), Crygd (Mmu)
- si:dkey-57a22.14 (si:dkey-57a22.14): implicated via orthology, IEA based on CRYGD (Hsa)
- crygmxl1 (crystallin, gamma MX, like 1): implicated via orthology, IEA based on CRYGD (Hsa), Crygd (Mmu)
- crygm5 (crystallin, gamma M5): implicated via orthology, IEA based on CRYGD (Hsa), Crygd (Mmu)
- crygm2b (crystallin, gamma M2b): implicated via orthology, IEA based on CRYGD (Hsa), Crygd (Mmu)
- crygm2e (crystallin, gamma M2e): implicated via orthology, IEA based on CRYGD (Hsa), Crygd (Mmu)
- crygmx (crystallin, gamma MX): implicated via orthology, IEA based on Crygd (Mmu)
- crygm2c (crystallin, gamma M2c): implicated via orthology, IEA based on CRYGD (Hsa), Crygd (Mmu)
- crygm2f (crystallin, gamma M2f): implicated via orthology, IEA based on CRYGD (Hsa), Crygd (Mmu)
- crygm6 (crystallin, gamma M6): implicated via orthology, IEA based on CRYGD (Hsa), Crygd (Mmu)
- crygs3 (crystallin, gamma S3): implicated via orthology, IEA based on CRYGD (Hsa)
- crygm7 (crystallin, gamma M7): implicated via orthology, IEA based on CRYGD (Hsa), Crygd (Mmu)
- crygm4 (crystallin, gamma M4): implicated via orthology, IEA based on CRYGD (Hsa), Crygd (Mmu)

Disease: cataract 4 multiple types
A cataract that has material basis in heterozygous mutation in the gamma-D-crystallin gene (CRYGD) on chromosome 2q33.
Identifier: DOID:0110234
Synonyms: CACA; cataract 4; cataract 4, multiple types, with or without microcornea; CCA3; congenital blue dot type cataract, 3; congenital cataract, cerulean type 3
Parent terms: is a autosomal dominant disease; is a cataract
